Organism: Homo sapiens
Source: miEAA, TransmiR Transcription factors precursor

microRNAs (4):
- hsa-mir-4485
- hsa-mir-12136
- hsa-mir-3648-2
- hsa-mir-10396a

microRNA set: OGT
